Organism: Danio rerio
Source: FishEnrichr library GO Biological Process GeneRIF Predicted zscore
Set type: genes predicted for the term from their co-expression with genes already linked to it

Genes (112):
- pou5f3 (POU domain, class 5, transcription factor 3)
- snai1a (snail family zinc finger 1a)
- aurkb (aurora kinase B)
- mthfd1b (methylenetetrahydrofolate dehydrogenase (NADP+ dependent) 1b)
- nol9 (nucleolar protein 9)
- utp25 (UTP25 small subunit processor component)
- axin1 (axin 1)
- uhrf1 (ubiquitin-like with PHD and ring finger domains 1)
- cnot8 (CCR4-NOT transcription complex, subunit 8)
- cyp11a1.1 (cytochrome P450 family 11 subfamily A member 1, tandem duplicate 1)
- ccnd1 (cyclin D1)
- dkc1 (dyskerin pseudouridine synthase 1)
- ddx39ab (DExD-box helicase 39Ab)
- elavl1a (ELAV like RNA binding protein 1a)
- akt2 (AKT serine/threonine kinase 2)
- plk1 (polo-like kinase 1 (Drosophila))
- ncaph (non-SMC condensin I complex, subunit H)
- znf574 (zinc finger protein 574)
- nucleolin (nucleolin multifunctional protein)
- prmt6 (protein arginine methyltransferase 6)
- e2f1 (E2F transcription factor 1)
- med24 (mediator complex subunit 24)
- cdk2 (cyclin dependent kinase 2)
- nup62l (nucleoporin 62 like)
- wee1 (WEE1 G2 checkpoint kinase)
- itpr3 (inositol 1,4,5-trisphosphate receptor, type 3)
- metap2b (methionyl aminopeptidase 2b)
- hells (helicase, lymphoid specific)
- gna13b (G protein subunit alpha 13b)
- top2a (DNA topoisomerase II alpha)
- heatr1 (HEAT repeat containing 1)
- esco2 (establishment of sister chromatid cohesion N-acetyltransferase 2)
- dtl (denticleless E3 ubiquitin protein ligase adapter)
- ruvbl2 (RuvB-like AAA ATPase 2)
- caprin2 (caprin family member 2)
- sass6 (SAS-6 centriolar assembly protein)
- apela (apelin receptor early endogenous ligand)
- hcfc1a (host cell factor C1a)
- etv4 (ETS variant transcription factor 4)
- tor1 (torsin family 1)
- rad21a (RAD21 cohesin complex component a)
- rag1 (recombination activating 1)
- ttk (ttk protein kinase)
- ccne1 (cyclin E1)
- vox (ventral homeobox)
- prim1 (DNA primase subunit 1)
- slc43a1a (solute carrier family 43 member 1a)
- tbx16 (T-box transcription factor 16)
- pak4 (p21 protein (Cdc42/Rac)-activated kinase 4)
- rac1a (Rac family small GTPase 1a)
- aurka (aurora kinase A)
- tnpo2a (transportin 2a)
- tdgf1 (teratocarcinoma-derived growth factor 1)
- utp4 (UTP4 small subunit processome component)
- hmmr (hyaluronan mediated motility receptor)
- desi2 (desumoylating isopeptidase 2)
- sox19a (SRY-box transcription factor 19a)
- nanog (nanog homeobox)
- cdc25b (cell division cycle 25B)
- pes1 (pescadillo ribosomal biogenesis factor 1)
- sae1 (SUMO1 activating enzyme subunit 1)
- foxh1 (forkhead box H1)
- wnt8a (wingless-type MMTV integration site family, member 8a)
- plrg1 (pleiotropic regulator 1)
- panx1a (pannexin 1a)
- dvl2 (dishevelled segment polarity protein 2)
- ror2 (receptor tyrosine kinase-like orphan receptor 2)
- ctnna1 (catenin alpha 1)
- cad (carbamoyl-phosphate synthetase 2, aspartate transcarbamylase, and dihydroorotase)
- eftud2 (elongation factor Tu GTP binding domain containing 2)
- gspt1l (G1 to S phase transition 1, like)
- cdt1 (chromatin licensing and DNA replication factor 1)
- cnp (2',3'-cyclic nucleotide 3' phosphodiesterase)
- vrtn (vertebrae development associated)
- rarab (retinoic acid receptor, alpha b)
- mylipa (myosin regulatory light chain interacting protein a)
- vangl2 (VANGL planar cell polarity protein 2)
- adar (adenosine deaminase RNA specific)
- racgap1 (Rac GTPase activating protein 1)
- nusap1 (nucleolar and spindle associated protein 1)
- tp53 (tumor protein p53)
- pcna (proliferating cell nuclear antigen)
- anln (anillin, actin binding protein)
- ddx27 (DEAD-box helicase 27)
- tcf3a (transcription factor 3a)
- selenoh (selenoprotein H)
- smyd5 (SMYD family member 5)
- ncapd2 (non-SMC condensin I complex, subunit D2)
- nolc1 (nucleolar and coiled-body phosphoprotein 1)
- fbl (fibrillarin rRNA 2'-O-methyltransferase)
- chd8 (chromodomain helicase DNA binding protein 8)
- gdf3 (growth differentiation factor 3)
- smarca4a (SWI/SNF related BAF chromatin remodeling complex subunit ATPase 4a)
- ctcf (CCCTC-binding factor (zinc finger protein))
- unga (uracil DNA glycosylase a)
- prps1a (phosphoribosyl pyrophosphate synthetase 1A)
- pip5k1aa (phosphatidylinositol-4-phosphate 5-kinase, type I, alpha, a)
- ezh2 (enhancer of zeste 2 polycomb repressive complex 2 subunit)
- chd7 (chromodomain helicase DNA binding protein 7)
- mapk14a (mitogen-activated protein kinase 14a)
- prpf8 (pre-mRNA processing factor 8)
- sox11b (SRY-box transcription factor 11b)
- kif11 (kinesin family member 11)
- plcg1 (phospholipase C, gamma 1)
- ssrp1a (structure specific recognition protein 1a)
- sall4 (spalt-like transcription factor 4)
- smad5 (SMAD family member 5)
- wdr36 (WD repeat domain 36)
- aspm (assembly factor for spindle microtubules)
- hdac1 (histone deacetylase 1)
- brd2a (bromodomain containing 2a)
- snu13b (SNU13 homolog, small nuclear ribonucleoprotein b (U4/U6.U5))

Gene list: double-strand break repair (GO:0006302)
